# sex organ

Organism: Caenorhabditis elegans
Source: WormEnrichr library Anatomy GeneRIF Predicted zscore
Set type: genes predicted for the term from their co-expression with genes already linked to it

Genes (200):
inx-5, magi-1, Y119C1B.10, unc-5, dys-1, ddr-2, ptp-1, grdn-1, F43B10.1, bam-2, R03H10.2, C05E11.3, zfp-1, hbl-1, smp-1, syg-2, lgl-1, ceh-48, cwn-2, ptrn-1, dpy-21, elt-3, dex-1, skr-21, blmp-1,
pat-9, nsy-1, pros-1, daf-19, W06H8.6, ceh-20, rsf-1, fln-2, cey-1, pptr-1, hlb-1, nab-1, magu-2, K09F5.6, C35E7.4, kin-20, cfz-2, tag-196, F52G3.1, agr-1, nhr-25, chd-7, syd-9, nra-3, dip-2,
prkl-1, F20C5.6, sup-37, jmjd-3.1, unc-129, din-1, epn-1, mig-6, mec-8, shn-1, ncx-3, F33G12.6, ftt-2, rig-1, ttyh-1, gldi-4, ptp-3, ceh-6, Y67D8C.9, unc-112, osg-1, apb-1, eva-1, F35D2.3, unc-83,
ham-2, arrd-25, pha-4, cst-1, Y64G10A.7, F57A8.1, epc-1, ZK287.1, let-526, unc-62, C16H3.3, T09B4.5, unc-6, ced-11, egl-30, Y71A12B.18, crb-1, mig-10, aqp-2, afd-1, magu-4, lit-1, plx-2, dyf-7, cnt-2,
mig-15, somi-1, unc-44, faxc-1, miz-1, W03G11.4, elt-6, atf-2, lron-11, eri-12, exc-4, T02E9.5, C11E4.6, rgl-1, sma-9, cbp-1, dgn-1, sax-3, F47G4.4, igcm-1, dsh-1, toca-1, apl-1, ncam-1, sdn-1,
atgp-1, flcn-1, cdh-9, ebax-1, F11D5.1, tsp-17, F38B6.6, frm-5.1, lrch-1, F14B4.1, spc-1, hpk-1, unc-73, syd-2, unc-84, bicd-1, cutl-28, dlg-1, unc-70, tsp-14, clc-6, C06B8.7, rho-1, C06A6.2, frm-2,
C02B10.3, T14B1.1, ldb-1, zag-1, F26F12.3, madd-2, egl-44, F53B3.5, gei-13, attf-4, efn-2, F57G12.1, ttx-1, T19C4.1, ttbk-7, tag-278, nsy-4, C17H11.6, gei-4, scd-1, nlr-1, zig-10, alg-1, hmr-1, igcm-3,
F54E4.3, ltd-1, ajm-1, atf-6, dep-1, bed-2, chts-1, B0286.1, F10G8.8, tmc-2, unc-115, F46H5.4, rrc-1, dpy-27, lin-17, F59C12.3, wrk-1, B0353.1, ifa-3, vab-23, asd-2, mig-38, M03D4.4, kal-1, set-19
